Organism: Mus musculus
Source: Alliance of Genome Resources disease annotations
Evidence codes: IEA electronic annotation

Associated genes (9):
- Pten (phosphatase and tensin homolog): marker via orthology, IEA based on PTEN (Hsa)
- Hey1 (hairy/enhancer-of-split related with YRPW motif 1): marker via orthology, IEA based on HEY1 (Hsa)
- Notch4 (notch 4): marker via orthology, IEA based on NOTCH4 (Hsa)
- Dll4 (delta like canonical Notch ligand 4): marker via orthology, IEA based on DLL4 (Hsa)
- Ephb4 (Eph receptor B4): marker via orthology, IEA based on EPHB4 (Hsa)
- Hes1 (hes family bHLH transcription factor 1): marker via orthology, IEA based on HES1 (Hsa)
- Hey2 (hairy/enhancer-of-split related with YRPW motif 2): marker via orthology, IEA based on HEY2 (Hsa)
- Kdr (kinase insert domain protein receptor): marker via orthology, IEA based on KDR (Hsa)
- Notch1 (notch 1): marker via orthology, IEA based on NOTCH1 (Hsa)

Disease: hemangiopericytoma
A hemangiopericytic tumor that is a soft tissue sarcoma and originates in the pericytes in the walls of capillaries.
Identifier: DOID:264
Synonyms: haemangiopericytic meningioma; hemangiopericytomas
Parent terms: is a connective tissue cancer; is a hemangiopericytic tumor
